WSUDLCL2
Homo sapiens, Harmonizome dataset CCLE Cell Line Gene Expression Profiles

cell line derived from haematopoietic_and_lymphoid_tissue (Cancer Cell Line Encyclopedia)

Set type: cell line
Association: gene-cell line associations by differential expression of gene across cell lines
Measurement: gene expression by microarray

High expression (785):
GPR82, NEXN-AS1, NLRP4, PDE6B, HASPIN, SNX22, CDK13, KRTAP9-3, VNN2, PRPSAP2, RIPOR2, MYO9A, COP1, RPRD1B, MAP2K1, COX15, AKAP13, ELF1, E2F5, DNASE1, EYA3, CD22, RAD17, BPNT1, UGGT1,
LOC100289495, HMCES, ITSN2, NPBWR2, CCDC25, CBL, AMFR, ZBTB14, DARS1, MYADML2, PPM1M, ABRAXAS1, PIP4K2A, ANKRD13A, BLOC1S6, LOC285889, BCL7A, ABI1, PPP3CC, BLK, ZNF563, CYP7A1, RFX3, SMIM20, ACAP2,
PTK2B, CCDC78, MIXL1, PARN, ASB13, INPP5B, SLX4, TERF2, PTPN18, BTNL9, CENPH, FOXO1, MAST2, BICRAL, TASOR2, DCK, CCDC85A, AMZ2P1, GABARAPL2, INTS9, PAG1, CCDC69, UIMC1, LINC00487, MCPH1,
PACS1, MGMT, SLC6A16, MFHAS1, GRAP, P2RY12, RDM1, CD53, SWAP70, LOC100129034, UTY, SEPTIN4, MAPK10, MAP4K2, S1PR2, TMED8, LEKR1, TNFRSF13C, LRCH3, ZFAND4, TBC1D22A, NRIP2, UBE2R2, GPR18, IGBP1,
SLC25A42, USP12, BCL6, USP30, TBC1D1, DNAJC10, CAMK1, CFAP119, SEL1L3, USP2, IL4R, EDEM1, LOC100507006, LOC284632, AFF2, TRPC7, CCM2, ENTPD4, ZNF81, OR52A1, CARNMT1, TMEM107, WDR76, CAMK2D, CAMKMT,
MRPS27, HAUS4, ATP5IF1, PDGFD, KLF12, PELI1, MND1, MAP4K4, RAB33B, RACGAP1P1, ASB2, PROK1, ATP6V1H, SLC25A27, DENND6B, LINC02909, ANKRD44, PLEKHG7, ZNF821, EPS15L1, CPNE3, ELL3, PRDM15, PTPRC, P2RY8,
BCL2, PROCA1, MED18, XCR1, BCL2L11, GPT2, CD180, GTF2E2, HINT3, PAK2, KCTD18, LOC100652972, RABGAP1L, SLC9C2, UBXN7, TPD52, USP7, IL21R, SPIDR, PRDM2, VGLL4, THAP3, TNKS, MARF1, LINC00339,
IL40, CAMLG, TMEM235, CD74, TTC21A, IGLV6-57, SMAP2, RHOBTB2, SIAH2, LSM14A, GNA13, LOC100507201, ATP6V1G2, ALOX5, WEE1, ORC1, FBXW11, NEK9, CPEB3, IMP4, EEPD1, CAB39, SCRN1, EML6, RABEP1,
MCUB, UBR5, MACO1, SREBF2, MSH6, PLEKHF2, HS2ST1, CARF, LHPP, MYO1E, DYM, HMBOX1, ZNF581, ARGLU1-DT, SQOR, TRAPPC2, KCNMB4, ABR, ADAM28, SLC35D1, FBXO43, WASF2, LPP-AS2, RGS13, STX7,
RASGRP3, TBC1D5, NLRP11, LIMS1, LOC81691, MGC15705, LOC646214, PLAGL2, ACAD10, STK17B, FOLR2, LOC100287015, GABPA, ARHGEF26, OGG1, STIM1, MRNIP, LOC100130548, LRBA, FYTTD1, EIF2AK3, IRAG2, BCAS4, SHISAL2A, POLD4,
MRPS31, CRLF3, PHTF2, PEX5, MED12L, LETMD1, MTHFR, PARP1, ADCY3, FBXO10, TBCC, DNMT1, WDTC1, RMDN1, SLC30A4, KLHL6, SLC39A9, DYRK1A, CCDC28B, IRAK4, MRPS18C, TREH, RFTN1, FGD6, QARS,
MAP4K1, CD27, KYAT1, HELQ, TRAV8-3, GCHFR, FAM81A, MYBPC1, VPREB3, NCOA3, IGLV2-14, RERE, GSTZ1, SERPINA9, RAB3GAP1, PPP2R5C, LINC00324, TIFA, MYOT, PIK3CG, DRC10, NLK, SERPINB9, CSNK2A2, DNAJC5B,
MARCHF8, USH1G, GMIP, ELMO1, CYP39A1, CCNG2, SNRNP27, WDR41, PHLPP1, ACRBP, PDK3, LCP1, COA1, HLA-DOB, CNOT6L, PLEK, RFC1, ATP1A1-AS1, ALOX5AP, ACADM, CD37, GDI2, SCAND2P, LOC286149, STAP1,
UBE2J1, LOC100130872, LINC00471, DMD, PCGEM1, TTC9C, EFCAB12, OSTM1-AS1, TRNAU1AP, RETREG3, TCL6, SLC43A1, MS4A1, RNF103, BACH2, IGLV4-60, ESR2, LINC00427, NOXRED1, HTR3A, MYL5, GRHPR, CSNK1G3, GGA2, FLI1,
PHF6, TRAV12-1, CRHBP, IDH1-AS1, LOC284837, BFSP2, SMAD5, STOX1, HDAC1, S100Z, LINC02877, NLRC3, FAM47C, LOC400940, LOC100506476, ZNF318, RRM2B, CARD11, PCDHGC3, OR7D2, FDFT1, C9orf72, DNAI1, CD79A, NHLRC4,
RNGTT, ARIH2OS, RAB14, CST9L, FCRL1, KBTBD8, USP34, PTDSS1, LY9, UPP2, PIGN, HVCN1, LOC100128164, ZPBP2, GUCD1, CYP4A11, ZNF763, DCPH1, PPIA, GCSAM, GMPR2, NUDT7, SMARCB1, LYN, EIF4G3,
EPS15, CCDC138, TOX, LOC401324, LOC100049716, WDFY4, CYB5R4, UCP2, COL4A3, ACTMAP, MAP3K7CL, SESN2, NUDT11, NFATC1, SFXN4, HLTF, ST6GAL1, TMEM64, PRKCD, ELOVL5, UBE2O, PRORP, SHISA8, PPBPP2, PPP1CC,
PLCG2, DNHD1, GTSE1-DT, CYB561A3, ITPKB, CLSTN1, REL, LRRC23, DRAM2, SYVN1, GID4, CPXCR1, HAPSTR1, SKA1, MIF4GD, CSH1, TRAV12-3, NEMP2, RAPGEF5, CLASP2, CYFIP2, SNHG29, GARS1, MCHR1, VMA22,
NPVF, CYLC2, PRDM14, XPC, CYTH1, KATNAL2, MTMR12, NEIL1, CEP19, IRF8, LOC100506526, RUBCN, WRN, APOBEC3D, LTA4H, PBX4, ZC3H6, CDT1, MED25, OR2B3, ANKRD36BP2, PLA2G2F, MS4A12, B3GALT4, ZNF846,
PSPH, ARHGAP25, RMC1, LINC00305, UVRAG, POU2AF1, POLR3GL, FLVCR1-DT, LRRC25, SAMD12, TMEM268, INPP5J, C2orf76, ATXN10, TNFRSF10A-DT, MBD4, MEF2C, LOC100505622, METAP2, DUSP28, USP6NL, ITGB1BP2, ZNF490, TMEM256, MAPK14,
CES3, VIPAS39, RNF111, OXCT1, NSMCE1, CHIC2, INPP5D, KCNN3, TRAV25, CUX1, PPP2R3B, FGD2, SHOC2, TRDV3, ABCB7, GOT2, STAT5B, HIPK3, LOC100505564, SLC9A7, IKZF1, YIPF1, KLHDC2, RGS10, CBLN3,
LRIG1, KRT73, TMEM161A, SIK3, ACY3, LOC400654, SEMA4A, HSDL2, SLAMF1, PRKACB, HEATR5B, POTEKP, SYNRG, RMI2, UBAC2-AS1, RAD51B, SYNE2, LRRC18, LCOR, SGSM3, GSX2, HAUS8, TSC1, PPP6C, NFYC,
FANCA, ZNF491, ULK4, LSM10, CLDND2, LSP1, TAF12, PPP1R3E, GNG3, FABP2, PKHD1L1, MAST3, APAF1, DCAF12, HLA-DPB1, ADGRG5, TXN2, U2AF1L4, CYBB, FAM107B, BMF, SENP1, MNMIP1, OSBPL3, MOB3A,
PVRIG, TPCN1, LINC00523, ATP8A1, KLRC4, NIN, RTN4IP1, TTC9, OR2H1, FCRL2, ILDR1, CD1A, ADORA3, UBXN2A, PTAFR, SPATA25, PCK1, SFI1, PHF3, GPX7, CUX2, IGLV7-43, HADH, EFL1, LOC100507506,
TFEB, RITA1, COX18, LINC00304, ACTR8, NLRC4, CARMIL2, C8A, RAD51, NECAB3, FMO2, ACO2, POLR1HASP, MS4A7, STK40, GPRC6A, ATM, NSD3, LOC100128239, P2RX5, IFI30, DLG1, DEFB121, NT5M, DGKE,
PTCD2, LOC100506098, ACAT1, CD48, PXK, ACTL9, CCNI, MDH1, ALDH5A1, SETD2, UBR7, NIPSNAP3B, VIRMA, CMC4, DGKD, CDK17, SH2B2, SRMS, SYPL1, LMO2, LIPE, THAP9, POU2F2, RPL15, ILRUN,
ARHGEF37, C2orf81, LOC100506014, GATM, MYO3B, KGD4, SORL1, TCEANC2, ACAP1, TREML4, LPXN, BPIFB2, FEZF2, FLJ38717, ARFGEF1, HERPUD1, SHLD1, HLA-DOA, GPR52, MS4A15, STRBP, KIAA1210, ICAM2, DENND4A, SLC60A1,
LRRK1, PUS10, LOC401134, E2F1, SPIB, XRCC1, ZCCHC7, FAM241A, DBIL5P, SELENOT, TRA2A, LINC02210, IL5RA, TRAC, MME, RPL13, EIF3A, GPLD1, ITGAE, TAS2R8, SERPINI2, SHMT2, CATSPERD, PKIG, MBNL1,
KLRG1, POLR1D, CPEB4, RPL35A, NAPSB, ADGRE3, BORCS6, VAMP1, C21orf58, PRKD3, PEBP4, TTTY11, LMO4, EIF3H, SLC43A2, OR2K2, PIGP, ASPHD2, OR1J2, ARHGAP44, DHTKD1, DEFB127, LINC00901, LOC647323, PABIR1,
EVI2B, TCF3, CDC42SE2, PLEKHA2, SPEN, ANKRD34A, YAF2, YEATS4, NEU3, FCRLA, NYAP1, DEPTOR, LOC100133039, MS4A14, BRWD1-AS1, RAB28, TAF4B, RCOR1, ARL6, ITGAL, TMEM91, AKAP19, SLC15A3, RAP2A, EBF1,
VPREB1, DUSP2, RBM26-AS1, CD79B, ANKMY1, ST3GAL3, CLCN6, CD72, FMO4, A1BG, EIF3L, TMCO6, MAD1L1, IGHV1-69, PMPCB, RIPK1, LNPEP, HDIP1, SGPP1, NOA1, OTULIN, SMDT1, OGA, SUFU, SDHAF4,
TESK2, DUSP21, RASSF2, ABCC12, GMNC, STPG3, RBM6, IGLL3P, BANK1, TMEM143

Low expression (259):
TMEM39A, C22orf23, PYGB, TMEM87A, HSPA5, HEATR6, VPS54, ABCC5, HSP90B1, PSMA4, ENTPD6, TMEM184B, DNAJA1, IMP3, DOCK7, MPHOSPH10, AGAP1, POMGNT2, ADK, ZNF629, NENF, CYFIP1, ACSS2, MSLN, PALMD,
MTMR2, SCAPER, CARD19, YWHAG, DNTTIP2, ITM2C, OCRL, EFR3A, DIP2B, NINJ1, PCCA, SLC35B1, MANF, PDIA5, CREB3L2, LOC100129361, KMT5B, HYAL2, IQSEC1, CHML, METTL25, PRDX4, TVP23C, HEXIM1, SIGMAR1,
NT5DC3, ERVW-1, SNX32, CORO1C, TFDP2, CCDC86, NLN, ESF1, MGST3, KIF1B, PSMD12, CALR, LPGAT1, BOD1, CLOCK, SUB1, MOSMO, INPP4A, CERS6, MORN1, HEBP1, PIGG, SKIC8, HYAL3, SEPTIN8,
NFIC, TNFRSF1A, ODR4, ZP4, RCN2, PAK1, MORF4L2, THNSL1, ZMYND11, BCR, CD151, ZDHHC14, FIMP1, ALG2, MESD, MYDGF, UTP25, NUDT15, SYNJ1, ICE1, MID1IP1, DNAJC1, ZNF263, TIMM17A, TEX2,
FNDC3A, ATXN7L1, SRD5A3, PHB1, IFNA6, SEMA4C, RBMY2FP, DLG5, CEP70, RHOC, DNAJB11, STK3, NMT2, PTRH2, ZNF57, FGGY, TFG, TET2, PIGW, PPIB, KLF3, FAM234B, RNF11, GBX2, LTV1,
PON2, DYNC1LI2, TNFRSF21, MAP4K3, TP53BP2, TPM1, SPIN1, ASAP2, MORN2, LRRC59, COX6A2, CCDC112, KLF2, LTBP3, CD58, ALDH7A1, LYSMD4, PARP12, SCARB2, UTP11, SEC61A1, CTSD, JADE3, ASGR1, SMURF2,
SOCS5, APMAP, MIMS2, XBP1, CHPF2, CRNDE, NUDT16, ITGB5, YIF1A, EBNA1BP2, GOLGB1, PLEKHA5, PDIA6, LOC100505912, DAB2IP, ZMPSTE24, HSP90AA1, GPHN, MLKL, DNAJC2, KIRREL1, CTNNA1, EIF4G2, ACO1, LUZP1,
ARHGAP18, SKI, PTEN, LRRC75A, TNNT2, SVIL, OTUD7B, TSPAN4, GNPDA1, NOL3, FNDC3B, TMEM208, PNMA1, SLC39A10, C2CD2, DYNLL1, MREG, PRXL2B, PSMC4, GLUL, BRI3, TIMM23, CILK1, RARS1, RSPH3,
SPTBN1, PAM, DUSP3, WIZ, NACAD, LCLAT1, TRMT10C, SLC37A3, GALNT1, METTL1, NDFIP1, ORM2, RBPJ, ST7, GOLGA4, CDC42BPA, QTRT2, NUDT12, SUCO, TST, RTL6, FNIP2, RRBP1, ERGIC2, GLB1L2,
GABRE, WSB2, PSMD1, FTSJ3, CCAR1, BBX, MIX23, USP46, FAM171B, ENAH, COL25A1, ANKRD52, TM2D3, PACS2, ARMC5, NFE2L2, PDE8A, SLC11A2, RLIM, KIFBP, DLEU1, NPTN, IL3, ZNF74, INPP5A,
MAP3K20, BTBD3, TPH2, TM9SF1, VPS26A, CST3, CPA1, ADRM1, BOK
